Organism: Rattus norvegicus
Source: Gene Ontology annotations
Aspect: biological process
Evidence codes: ISO sequence orthology

Genes annotated directly (1):
- Lbh (LBH regulator of WNT signaling pathway): involved in, ISO

GO term: positive regulation of mammary stem cell proliferation
Any process that activates or increases the frequency, rate or extent of mammary stem cell proliferation.
Identifier: GO:2000103
Parent terms: is a positive regulation of cell population proliferation; is a positive regulation of developmental process; is a positive regulation of multicellular organismal process; is a regulation of mammary stem cell proliferation
Regulates: positively regulates mammary stem cell proliferation
